Phenotype: adhesion: normal
Species: Candida albicans SC5314
Database: Candida Genome Database phenotype annotations
Description: Adherence to a substrate in the environment or in a host.

Genes whose perturbation gives this phenotype (21):
- AAF1 (C2H2-type transcription factor AAF1): null, heterozygous diploid, classical genetics, adhesion to human umbilical cord vein endothelial cells PMID:10377090; null, homozygous diploid, classical genetics, adhesion to human umbilical cord vein endothelial cells PMID:10377090
- BUR2 (Bur2p): null, homozygous diploid, classical genetics, adhesion to human buccal epithelial cells PMID:14500538
- CAALFM_C206630CA (uncharacterized protein): null, homozygous diploid, classical genetics PMID:37913825
- CSH1 (Csh1p): null, homozygous diploid, classical genetics, adhesion to fibronectin PMID:15766793
- FAB1 (1-phosphatidylinositol-3-phosphate 5-kinase): null, homozygous diploid, classical genetics, adhesion to human epithelial (HeLa) cells PMID:12117957
- GDA1 (guanosine diphosphatase): null, homozygous diploid, classical genetics, adhesion to human epithelial (HeLa) cells PMID:12455990
- HWP1 (adhesin factor HWP1): null, homozygous diploid, classical genetics, adhesion to human FaDu oropharyngeal epithelial cells PMID:15042589
- HYR1 (Hyr1p): null, homozygous diploid, classical genetics PMID:37611070
- KEL1 (Kel1p): null, homozygous diploid, classical genetics, adhesion to human buccal epithelial cells PMID:14500538
- MNN4 (Mnn4p): null, heterozygous diploid, classical genetics, adhesion to host macrophages PMID:15271989; null, homozygous diploid, classical genetics, adhesion to host macrophages PMID:15271989
- NOT3 (CCR4-NOT core subunit): null, homozygous diploid, classical genetics, adhesion to human buccal epithelial cells PMID:14500538
- PEP7 (Pep7p): null, heterozygous diploid, classical genetics PMID:17005990
- PIR1 (beta-1,3-glucan linked protein): reduction of function, homozygous diploid, classical genetics, to beta-1,3-glucan coated surface PMID:40795215
- PLB1 (Plb1p): null, homozygous diploid, classical genetics, adhesion to monolayers of endothelial or epithelial cells PMID:9748287
- PMT1 (dolichyl-phosphate-mannose-protein mannosyltransferase): null, heterozygous diploid, classical genetics, adhesion to human colon carcinoma epithelial cells PMID:9694829
- RFX2 (Rfx2p): null, heterozygous diploid, classical genetics PMID:19252121
- SAP1 (aspartyl protease SAP1): null, homozygous diploid, classical genetics, adhesion to human umbilical vein endothelial cells PMID:9596782
- SAP2 (Sap2p): null, homozygous diploid, classical genetics, adhesion to human umbilical vein endothelial cells PMID:9596782
- SAP3 (aspartyl protease SAP3): null, homozygous diploid, classical genetics, adhesion to human umbilical vein endothelial cells PMID:9596782
- TTR1 (dithiol glutaredoxin): null, homozygous diploid, classical genetics, adhesion to human buccal epithelial cells PMID:18273798
- URA3 (orotidine-5'-phosphate decarboxylase): null, heterozygous diploid, classical genetics, adhesion to Matrigel or human buccal epithelial cells PMID:11731143
